# 16322341-Table2

Organism: Homo sapiens
Source: Harmonizome dataset GeneSigDB Published Gene Signatures
Set type: PubMedID
Association: gene-PubMedID associations by PubMedID of publication reporting gene signature
Measurement: association by data aggregation

Genes (62):
- ACADL (acyl-CoA dehydrogenase long chain)
- ACSL3 (acyl-CoA synthetase long chain family member 3)
- AKAP1 (A-kinase anchoring protein 1)
- ALCAM (activated leukocyte cell adhesion molecule)
- ALDH1A2 (aldehyde dehydrogenase 1 family member A2)
- AP1M2 (adaptor related protein complex 1 subunit mu 2)
- AP1S2 (adaptor related protein complex 1 subunit sigma 2)
- AR (androgen receptor)
- ARHGAP26 (Rho GTPase activating protein 26)
- ATG7 (autophagy related 7)
- BCAT1 (branched chain amino acid transaminase 1)
- CD2AP (CD2 associated protein)
- CD47 (CD47 molecule)
- CDCP1 (CUB domain containing protein 1)
- CDK1 (cyclin dependent kinase 1)
- CFTR (CF transmembrane conductance regulator)
- CXADR (CXADR cell adhesion molecule)
- CXCL1 (C-X-C motif chemokine ligand 1)
- CXCL5 (C-X-C motif chemokine ligand 5)
- CYBA (cytochrome b-245 alpha chain)
- EHF (ETS homologous factor)
- ELF3 (E74 like ETS transcription factor 3)
- FGFR3 (fibroblast growth factor receptor 3)
- GAS7 (growth arrest specific 7)
- GCH1 (GTP cyclohydrolase 1)
- GRIA2 (glutamate ionotropic receptor AMPA type subunit 2)
- HCLS1 (hematopoietic cell-specific Lyn substrate 1)
- HDAC9 (histone deacetylase 9)
- HES1 (hes family bHLH transcription factor 1)
- HIPK2 (homeodomain interacting protein kinase 2)
- HLA-DMB (major histocompatibility complex, class II, DM beta)
- HOXA5 (homeobox A5)
- HOXB7 (homeobox B7)
- HP (haptoglobin)
- IER3 (immediate early response 3)
- ITGA8 (integrin subunit alpha 8)
- KLF5 (KLF transcription factor 5)
- KRT18 (keratin 18)
- KRT19 (keratin 19)
- KRT8 (keratin 8)
- LYPLA1 (lysophospholipase 1)
- MAD2L1 (mitotic arrest deficient 2 like 1)
- MET (MET proto-oncogene, receptor tyrosine kinase)
- MSX2 (msh homeobox 2)
- MUC1 (mucin 1, cell surface associated)
- NHERF1 (NHERF family PDZ scaffold protein 1)
- NR4A1 (nuclear receptor subfamily 4 group A member 1)
- PAK5 (p21 (RAC1) activated kinase 5)
- PDLIM1 (PDZ and LIM domain 1)
- PGK1 (phosphoglycerate kinase 1)
- PRKAR2B (protein kinase cAMP-dependent type II regulatory subunit beta)
- PTPRF (protein tyrosine phosphatase receptor type F)
- REN (renin)
- RIPK2 (receptor interacting serine/threonine kinase 2)
- SCNN1A (sodium channel epithelial 1 subunit alpha)
- SCNN1G (sodium channel epithelial 1 subunit gamma)
- SLC12A2 (solute carrier family 12 member 2)
- SLPI (secretory leukocyte peptidase inhibitor)
- STRA13
- TAX1BP1 (Tax1 binding protein 1)
- THBD (thrombomodulin)
- TPD52L1 (TPD52 like 1)

Study: PMID:16322341
Link: http://genesigdb.org/genesigdb/signaturedetail.jsp?signatureId=16322341-Table2
